microRNA set: NONHSAG019119
Species: Homo sapiens
Database: miEAA, NPInter mature

microRNAs (20):
- hsa-miR-100-5p
- hsa-miR-10a-3p
- hsa-miR-10b-3p
- hsa-miR-127-5p
- hsa-miR-136-3p
- hsa-miR-138-2-3p
- hsa-miR-152-3p
- hsa-miR-185-3p
- hsa-miR-205-5p
- hsa-miR-296-3p
- hsa-miR-330-3p
- hsa-miR-34a-3p
- hsa-miR-34c-5p
- hsa-miR-378a-5p
- hsa-miR-378c
- hsa-miR-422a
- hsa-miR-4306
- hsa-miR-449a
- hsa-miR-449b-3p
- hsa-miR-4644
